Organism: Rattus norvegicus
Source: Rat Genome Database disease ontology annotations
Evidence codes: ISO sequence orthology

Genes annotated directly (1):
- Fancb: ISO from CTD; ISO from OMIM; ISO from ClinVar PMID:15502827

Disease: Fanconi anemia complementation group B
A Fanconi anemia that has material basis in mutation in the FANCB gene on chromosome Xp22.
Identifier: DOID:0111098
Synonyms: FA2; FACB; FANCB; Fanconi pancytopenia type 2
Parent terms: is a X-linked recessive disease; is a Fanconi anemia
